Structure: cerebellum layer
Species: Mus musculus
Database: Alliance of Genome Resources curated wild-type expression
Identifier: EMAPA:35212
Parent terms: part of cerebellum
Child terms with annotated genes: cerebellum mantle layer (6); cerebellum marginal layer (2); cerebellum ventricular layer (354); cerebellum granule cell layer (808); cerebellum molecular layer (267); cerebellum Purkinje cell layer (660)
Aspect: anatomical structure
Further genes annotated only to more specific terms: 1274

Genes expressed here (47):
- Adk (adenosine kinase): (TS27, immunohistochemistry) PMID:33863781
- Ager (advanced glycosylation end product-specific receptor): (TS24, immunohistochemistry) PMID:19679874
- Ascl1 (achaete-scute family bHLH transcription factor 1): (TS28, RNA in situ) PMID:19217896; (TS27, RNA in situ) PMID:19217896
- Barhl1 (BarH like homeobox 1): (TS22, RNA in situ) PMID:16384683
- Calb1 (calbindin 1): (TS22, immunohistochemistry) PMID:25050931; (TS22, immunohistochemistry) PMID:21733846; 3 more
- Chd7 (chromodomain helicase DNA binding protein 7): (TS22, RNA in situ) PMID:16207732
- Cntn2 (contactin 2): (TS21, RNA in situ) PMID:12182881
- Dag1 (dystroglycan 1): (TS28, RNA in situ) PMID:12670716; (TS25, RNA in situ) PMID:12670716
- Epha4 (Eph receptor A4): (TS22, immunohistochemistry) PMID:28542916
- Epha5 (Eph receptor A5): (TS25, RNA in situ) PMID:9221918
- Farp2 (FERM, RhoGEF and pleckstrin domain protein 2): (TS22, RNA in situ) PMID:12935915
- Fgf15 (fibroblast growth factor 15): (TS22, RNA in situ) PMID:16679559
- Fktn (fukutin): (TS28, RNA in situ) PMID:12670716; (TS25, RNA in situ) PMID:12670716
- Foxp2 (forkhead box P2): (TS27, immunohistochemistry) PMID:21985339; (TS24, immunohistochemistry) PMID:38251865; 3 more
- Gfap (glial fibrillary acidic protein): (TS28, RNA in situ) PMID:12670716; (TS28, immunohistochemistry) PMID:12670716
- Id4 (inhibitor of DNA binding 4): (TS28, RNA in situ) PMID:8989524
- Inka2 (inka box actin regulator 2): (TS22, RNA in situ) PMID:26292052
- Kirrel3 (kirre like nephrin family adhesion molecule 3): (TS27, RNA in situ) PMID:15908127; (TS21, RNA in situ) PMID:15908127
- Llgl1 (LLGL1 scribble cell polarity complex component): (TS22, immunohistochemistry) PMID:25050931
- Lyn (Lyn proto-oncogene, Src family tyrosine kinase): (TS28, RNA in situ) PMID:7589891
- Maco1 (macoilin 1): (TS28, RNA in situ) PMID:15255972
- Megf10 (multiple EGF-like-domains 10): (TS28, RNA in situ) PMID:17643423
- Mir344c (microRNA 344c): (TS25, RNA in situ) PMID:27034842
- Mirlet7d (microRNA let7d): (TS21, RNA in situ) PMID:31653921
- Nr2f6 (nuclear receptor subfamily 2, group F, member 6): (TS22, RNA in situ) PMID:16679559
- Pax6 (paired box 6): (TS21, immunohistochemistry) PMID:31586559; (TS22, immunohistochemistry) PMID:25050931
- Pcdh10 (protocadherin 10): (TS22, knock-in reporter) PMID:28542916; (TS22, immunohistochemistry) PMID:28542916; 1 more
- Pcna (proliferating cell nuclear antigen): (TS21, immunohistochemistry) PMID:31586559
- Plagl1 (pleiomorphic adenoma gene-like 1): (TS26, immunohistochemistry) PMID:21592321
- Pomgnt1 (protein O-linked mannose beta 1,2-N-acetylglucosaminyltransferase): (TS28, RNA in situ) PMID:12670716; (TS25, RNA in situ) PMID:12670716
- Reln (reelin): (TS25, RNA in situ) PMID:9182958
- Rnf7 (ring finger protein 7): (TS22, knock-in reporter) PMID:30269386
- Rora (RAR-related orphan receptor alpha): (TS22, immunohistochemistry) PMID:28542916; (TS23, immunohistochemistry) PMID:28912684
- Sem1 (SEM1, 26S proteasome complex subunit): (TS22, RNA in situ) PMID:16679559
- Sema4f (sema domain, immunoglobulin domain (Ig), TM domain, and short cytoplasmic domain): (TS28, RNA in situ) PMID:21945643
- Sirt1 (sirtuin 1): (TS22, immunohistochemistry) PMID:21054562
- Skor2 (SKI family transcriptional corepressor 2): (TS22, immunohistochemistry) PMID:28542916
- Slc23a2 (solute carrier family 23 (nucleobase transporters), member 2): (TS23, immunohistochemistry) PMID:27596508
- Sox11 (SRY (sex determining region Y)-box 11): (TS27, RNA in situ) PMID:10925158
- Sox4 (SRY (sex determining region Y)-box 4): (TS27, RNA in situ) PMID:10925158
- St18 (suppression of tumorigenicity 18): (TS21, RNA in situ) PMID:24214099
- Tfap2a (transcription factor AP-2, alpha): (TS23, immunohistochemistry) PMID:28912684
- Usp25 (ubiquitin specific peptidase 25): (TS24, RNA in situ) PMID:10644437
- Vim (vimentin): (TS28, RNA in situ) PMID:7720210
- Wnk2 (WNK lysine deficient protein kinase 2): (TS22, RNA in situ) PMID:21733846
- Yap1 (yes-associated protein 1): (TS21, immunohistochemistry) PMID:31586559
- Zfp423 (zinc finger protein 423): (TS23, knock-in reporter) PMID:17524391
